thick ventricular wall
Rattus norvegicus, Rat Genome Database, Mammalian Phenotype annotations

increased depth of the cardiac wall of the heart ventricles

Identifier: MP:0002953
Parent terms: is a abnormal heart ventricle wall thickness
Child terms with annotated genes: increased heart left ventricle wall thickness (2)

Genes whose perturbation gives this phenotype (2):
- Adora2b (adenosine A2B receptor): PMID:26385692
- Lamp2 (lysosome associated membrane protein 2): PMID:29720683

Further genes annotated to more specific terms (2):
Lepr, Myh7b
